GO term: endoplasmic reticulum unfolded protein response
Species: Candida dubliniensis CD36
Database: Gene Ontology annotations
Description: The series of molecular signals generated as a consequence of the presence of unfolded proteins in the endoplasmic reticulum (ER) or other ER-related stress; results in changes in the regulation of transcription and translation.
Identifier: GO:0030968
Synonyms: ER unfolded protein response; erUPR
Parent terms: is a response to endoplasmic reticulum stress; is a intracellular signal transduction; part of cellular response to unfolded protein
Child terms with annotated genes: IRE1-mediated unfolded protein response (2)
Aspect: biological process
Evidence codes: IEA electronic annotation

Genes annotated directly (3):
- CD36_28180 (ribosome dissociation factor): acts upstream of or within, IEA
- CD36_73920 (ribosome dissociation factor GTPase): acts upstream of or within, IEA
- SKI2 (SKI complex RNA helicase subunit): acts upstream of or within, IEA

Further genes annotated to more specific terms (2):
- KAR2 (Hsp70 family ATPase)
- IRE1 (bifunctional endoribonuclease/protein kinase)
